TMEM192 (Homo sapiens): relations recorded in MSigDB transcription factor motif sets

TMEM192 has its expression controlled by FOXM1; NF1.